Mental Retardation, Psychosocial
Homo sapiens, DisGeNET, curated associations

UMLS: C0025363
Class: Mental or Behavioral Dysfunction

Associated genes (139):
- ADK (adenosine kinase): score 0.30; CTD; 1 papers
- PARP1 (poly(ADP-ribose) polymerase 1): score 0.30; CTD; 1 papers
- ADRA2B (adrenoceptor alpha 2B): score 0.30; CTD; 1 papers
- APC (APC regulator of Wnt signaling pathway): score 0.30; CTD; 1 papers
- ASCL1 (achaete-scute family bHLH transcription factor 1): score 0.30; CTD; 1 papers
- BDNF (brain derived neurotrophic factor): score 0.30; CTD; 1 papers
- CA8 (carbonic anhydrase 8 (inactive)): score 0.30; CTD; 1 papers
- CALCA (calcitonin related polypeptide alpha): score 0.30; CTD; 1 papers
- CASP2 (caspase 2): score 0.30; CTD; 1 papers
- CCNA2 (cyclin A2): score 0.30; CTD; 1 papers
- ENTPD1 (ectonucleoside triphosphate diphosphohydrolase 1): score 0.30; CTD; 1 papers
- SLC31A1 (solute carrier family 31 member 1): score 0.30; CTD; 1 papers
- DCC (DCC netrin 1 receptor): score 0.30; CTD; 1 papers
- DYNC1H1 (dynein cytoplasmic 1 heavy chain 1): score 0.30; CTD; 1 papers
- DNMT3A (DNA methyltransferase 3 alpha): score 0.30; CTD; 1 papers
- EEF1B2 (eukaryotic translation elongation factor 1 beta 2): score 0.30; CTD; 1 papers
- FASN (fatty acid synthase): score 0.30; CTD; 1 papers
- FGFR2 (fibroblast growth factor receptor 2): score 0.30; CTD; 1 papers
- FOXG1 (forkhead box G1): score 0.30; CTD; 1 papers
- FMR1 (fragile X messenger ribonucleoprotein 1): score 0.30; CTD; 2 papers
- FOLR1 (folate receptor alpha): score 0.30; CTD; 1 papers
- GAMT (guanidinoacetate N-methyltransferase): score 0.30; CTD; 1 papers
- GNAS (GNAS complex locus): score 0.30; CTD; 1 papers
- GRIN2B (glutamate ionotropic receptor NMDA type subunit 2B): score 0.30; CTD; 1 papers
- HEXA (hexosaminidase subunit alpha): score 0.30; CTD; 1 papers
- NDST1 (N-deacetylase and N-sulfotransferase 1): score 0.30; CTD; 1 papers
- INPP4A (inositol polyphosphate-4-phosphatase type I A): score 0.30; CTD; 1 papers
- KCNA2 (potassium voltage-gated channel subfamily A member 2): score 0.30; CTD; 1 papers
- LETM1 (leucine zipper and EF-hand containing transmembrane protein 1): score 0.30; CTD; 1 papers
- MCC (MCC regulator of Wnt signaling pathway): score 0.30; CTD; 1 papers
- MECP2 (methyl-CpG binding protein 2): score 0.30; CTD; 2 papers
- MEF2C (myocyte enhancer factor 2C): score 0.30; CTD; 1 papers
- NAGLU (N-acetyl-alpha-glucosaminidase): score 0.30; CTD; 1 papers
- NF1 (neurofibromin 1): score 0.30; CTD; 1 papers
- NTF4 (neurotrophin 4): score 0.30; CTD; 1 papers
- PAX6 (paired box 6): score 0.30; CTD; 1 papers
- PEX6 (peroxisomal biogenesis factor 6): score 0.30; CTD; 1 papers
- PMM2 (phosphomannomutase 2): score 0.30; CTD; 1 papers
- PRKCG (protein kinase C gamma): score 0.30; CTD; 1 papers
- PTEN (phosphatase and tensin homolog): score 0.30; CTD; 5 papers
- RALGDS (ral guanine nucleotide dissociation stimulator): score 0.30; CTD; 1 papers
- KDM5A (lysine demethylase 5A): score 0.30; CTD; 1 papers
- RGS7 (regulator of G protein signaling 7): score 0.30; CTD; 1 papers
- SC5D (sterol-C5-desaturase): score 0.30; CTD; 1 papers
- SCN1A (sodium voltage-gated channel alpha subunit 1): score 0.30; CTD; 1 papers
- SCN8A (sodium voltage-gated channel alpha subunit 8): score 0.30; CTD; 1 papers
- SLC2A1 (solute carrier family 2 member 1): score 0.30; CTD; 1 papers
- SURF1 (SURF1 cytochrome c oxidase assembly factor): score 0.30; CTD; 1 papers
- TAF2 (TATA-box binding protein associated factor 2): score 0.30; CTD; 1 papers
- TBCD (tubulin folding cofactor D): score 0.30; CTD; 1 papers
- TH (tyrosine hydroxylase): score 0.30; CTD; 1 papers
- VIP (vasoactive intestinal peptide): score 0.30; CTD; 1 papers
- VRK1 (VRK serine/threonine kinase 1): score 0.30; CTD; 1 papers
- YY1 (YY1 transcription factor): score 0.30; CTD; 1 papers
- ZMYM2 (zinc finger MYM-type containing 2): score 0.30; CTD; 1 papers
- ALDH5A1 (aldehyde dehydrogenase 5 family member A1): score 0.30; CTD; 1 papers
- PDHX (pyruvate dehydrogenase complex component X): score 0.30; CTD; 1 papers
- KDM5C (lysine demethylase 5C): score 0.30; CTD; 1 papers
- H3-4 (H3.4 histone, cluster member): score 0.30; CTD; 1 papers
- H4C3 (H4 clustered histone 3): score 0.30; CTD; 1 papers
- H4C2 (H4 clustered histone 2): score 0.30; CTD; 1 papers
- PRKRA (protein activator of interferon induced protein kinase EIF2AK2): score 0.30; CTD; 1 papers
- SYNGAP1 (synaptic Ras GTPase activating protein 1): score 0.30; CTD; 1 papers
- CACNA1G (calcium voltage-gated channel subunit alpha1 G): score 0.30; CTD; 1 papers
- AP4M1 (adaptor related protein complex 4 subunit mu 1): score 0.30; CTD; 1 papers
- NRXN1 (neurexin 1): score 0.30; CTD; 2 papers
- HDAC4 (histone deacetylase 4): score 0.30; CTD; 1 papers
- SRGAP3 (SLIT-ROBO Rho GTPase activating protein 3): score 0.30; CTD; 1 papers
- ZBTB40 (zinc finger and BTB domain containing 40): score 0.30; CTD; 1 papers
- FRY (FRY microtubule binding protein): score 0.30; CTD; 1 papers
- CNKSR1 (connector enhancer of kinase suppressor of Ras 1): score 0.30; CTD; 1 papers
- STAG1 (STAG1 cohesin complex component): score 0.30; CTD; 1 papers
- DEAF1 (DEAF1 transcription factor): score 0.30; CTD; 1 papers
- RAI1 (retinoic acid induced 1): score 0.30; CTD; 1 papers
- CHL1 (cell adhesion molecule L1 like): score 0.30; CTD; 1 papers
- ASCC3 (activating signal cointegrator 1 complex subunit 3): score 0.30; CTD; 1 papers
- CAPN10 (calpain 10): score 0.30; CTD; 1 papers
- ERLIN2 (ER lipid raft associated 2): score 0.30; CTD; 1 papers
- MAN1B1 (mannosidase alpha class 1B member 1): score 0.30; CTD; 1 papers
- SHANK2 (SH3 and multiple ankyrin repeat domains 2): score 0.30; CTD; 1 papers
- KDM6B (lysine demethylase 6B): score 0.30; CTD; 1 papers
- CIC (capicua transcriptional repressor): score 0.30; CTD; 2 papers
- MED13L (mediator complex subunit 13L): score 0.30; CTD; 1 papers
- AP4E1 (adaptor related protein complex 4 subunit epsilon 1): score 0.30; CTD; 1 papers
- SIN3A (SIN3 transcription regulator family member A): score 0.30; CTD; 1 papers
- SETBP1 (SET binding protein 1): score 0.30; CTD; 2 papers
- KIFBP (kinesin family binding protein): score 0.30; CTD; 1 papers
- DISC1 (DISC1 scaffold protein): score 0.30; CTD; 1 papers
- SCAPER (S-phase cyclin A associated protein in the ER): score 0.30; CTD; 1 papers
- LARP7 (La ribonucleoprotein 7, transcriptional regulator): score 0.30; CTD; 1 papers
- TMCO1 (transmembrane and coiled-coil domains 1): score 0.30; CTD; 1 papers
- AHI1 (Abelson helper integration site 1): score 0.30; CTD; 1 papers
- GON4L (gon-4 like): score 0.30; CTD; 1 papers
- PHIP (PHIP subunit of CUL4-Ring ligase complex): score 0.30; CTD; 1 papers
- UBR7 (ubiquitin protein ligase E3 component n-recognin 7): score 0.30; CTD; 1 papers
- LINS1 (lines homolog 1): score 0.30; CTD; 1 papers
- BBS7 (Bardet-Biedl syndrome 7): score 0.30; CTD; 1 papers
- ELP2 (elongator acetyltransferase complex subunit 2): score 0.30; CTD; 1 papers
- ZCCHC8 (zinc finger CCHC-type containing 8): score 0.30; CTD; 1 papers
- TRMT1 (tRNA methyltransferase 1): score 0.30; CTD; 1 papers
- RABL6 (RAB, member RAS oncogene family like 6): score 0.30; CTD; 1 papers
- POLR3B (RNA polymerase III subunit B): score 0.30; CTD; 1 papers
- PECR (peroxisomal trans-2-enoyl-CoA reductase): score 0.30; CTD; 1 papers
- WDR45B (WD repeat domain 45B): score 0.30; CTD; 1 papers
- INPP5E (inositol polyphosphate-5-phosphatase E): score 0.30; CTD; 1 papers
- SNX14 (sorting nexin 14): score 0.30; CTD; 1 papers
- SLC4A10 (solute carrier family 4 member 10): score 0.30; CTD; 1 papers
- CHD8 (chromodomain helicase DNA binding protein 8): score 0.30; CTD; 1 papers
- STRA6 (signaling receptor and transporter of retinol STRA6): score 0.30; CTD; 1 papers
- NSD1 (nuclear receptor binding SET domain protein 1): score 0.30; CTD; 1 papers
- TMEM135 (transmembrane protein 135): score 0.30; CTD; 1 papers
- TSEN34 (tRNA splicing endonuclease subunit 34): score 0.30; CTD; 1 papers
- SRD5A3 (steroid 5 alpha-reductase 3): score 0.30; CTD; 1 papers
- L2HGDH (L-2-hydroxyglutarate dehydrogenase): score 0.30; CTD; 1 papers
- NAA15 (N-alpha-acetyltransferase 15, NatA auxiliary subunit): score 0.30; CTD; 1 papers
- TTI2 (TELO2 interacting protein 2): score 0.30; CTD; 1 papers
- TSEN2 (tRNA splicing endonuclease subunit 2): score 0.30; CTD; 1 papers
- COL18A1 (collagen type XVIII alpha 1 chain): score 0.30; CTD; 1 papers
- DOCK8 (dedicator of cytokinesis 8): score 0.30; CTD; 1 papers
- COQ5 (coenzyme Q5, methyltransferase): score 0.30; CTD; 1 papers
- ACBD6 (acyl-CoA binding domain containing 6): score 0.30; CTD; 1 papers
- HYCC1 (hyccin PI4KA lipid kinase complex subunit 1): score 0.30; CTD; 1 papers
- CNDP1 (carnosine dipeptidase 1): score 0.30; CTD; 2 papers
- MFSD2A (MFSD2 lysolipid transporter A, lysophospholipid): score 0.30; CTD; 1 papers
- SHANK3 (SH3 and multiple ankyrin repeat domains 3): score 0.30; CTD; 1 papers
- PRRT2 (proline rich transmembrane protein 2): score 0.30; CTD; 1 papers
- C12orf57 (chromosome 12 open reading frame 57): score 0.30; CTD; 1 papers
- ZNF526 (zinc finger protein 526): score 0.30; CTD; 1 papers
- RAB39B (RAB39B, member RAS oncogene family): score 0.30; CTD; 1 papers
- ARL14EP (ARF like GTPase 14 effector protein): score 0.30; CTD; 1 papers
- METTL23 (methyltransferase 23, arginine): score 0.30; CTD; 1 papers
- UROC1 (urocanate hydratase 1): score 0.30; CTD; 1 papers
- PTCHD1 (patched domain containing 1): score 0.30; CTD; 1 papers
- CCBE1 (collagen and calcium binding EGF domains 1): score 0.30; CTD; 1 papers
- TSEN54 (tRNA splicing endonuclease subunit 54): score 0.30; CTD; 1 papers
- KANSL1 (KAT8 regulatory NSL complex subunit 1): score 0.30; CTD; 2 papers
- LAMA1 (laminin subunit alpha 1): score 0.30; CTD; 1 papers
- WDR62 (WD repeat domain 62): score 0.30; CTD; 1 papers
- KIF7 (kinesin family member 7): score 0.30; CTD; 1 papers
